DNAJC1 (Homo sapiens): relations recorded in curated interaction databases

DNAJC1 interacts with ABHD16A (BIND/IntAct/BioGRID/HPRD) [PMID 14667819]; ACBD3 (BioGRID) [PMID 33957083]; ACBD5 (BioGRID) [PMID 33957083]; ACSL3 (BioGRID) [PMID 33957083]; ADCY9 (BioGRID) [PMID 33957083]; AGTRAP (IntAct/BioGRID) [PMID 32296183]; AHCTF1 (BioGRID) [PMID 33957083]; AKAP11 (BioGRID) [PMID 33957083]; ALDH3A2 (BioGRID) [PMID 33957083]; ANKLE2 (BioGRID) [PMID 33957083]; ANO6 (BioGRID) [PMID 33957083]; APBB1 (BioGRID) [PMID 33957083]; AQP3 (BioGRID) [PMID 33961781]; ARHGAP1 (BioGRID) [PMID 33957083]; ARL6IP5 (BioGRID) [PMID 33957083]; ASNS (BioGRID) [PMID 33957083]; ATF6 (BioGRID) [PMID 33957083]; ATF6B (BioGRID) [PMID 33957083]; ATP2A1 (BioGRID) [PMID 34079125]; ATP6AP1 (BioGRID) [PMID 33957083]; ATP6AP2 (BioGRID) [PMID 33957083]; ATP6V0C (IntAct/BioGRID) [PMID 32296183]; AUP1 (BioGRID) [PMID 33957083]; B3GAT1 (BioGRID) [PMID 34079125]; BCAP31 (BioGRID) [PMID 33957083, 34079125].
DNAJC1 interacts with BNIP1 (BioGRID) [PMID 33957083]; BRI3BP (BioGRID) [PMID 33957083]; C19orf25 (BioGRID) [PMID 33957083]; C9orf72 (BioGRID) [PMID 33957083]; CA9 (BioGRID) [PMID 28692057]; CAMLG (BioGRID) [PMID 33957083]; CAND2 (BioGRID) [PMID 33957083]; CANX (IntAct/BioGRID) [PMID 29568061, 33957083]; CC2D1A (BioGRID) [PMID 33957083]; CCDC115 (BioGRID) [PMID 33957083]; CCDC47 (BioGRID) [PMID 33957083, 35271311]; CCPG1 (BioGRID) [PMID 33957083]; CDH5 (IntAct/BioGRID) [PMID 28514442, 33961781]; CDIN1 (BioGRID) [PMID 33961781]; CDK5RAP3 (BioGRID) [PMID 33957083]; CDKAL1 (BioGRID) [PMID 33957083]; CFTR (IntAct) [PMID 35156780, 36012204]; CHCHD3 (BioGRID) [PMID 33957083]; CHMP7 (BioGRID) [PMID 33957083]; CISD2 (BioGRID) [PMID 33957083]; CKAP4 (BioGRID) [PMID 33957083, 34079125]; CLCC1 (BioGRID) [PMID 33957083]; CLEC12A (IntAct/BioGRID) [PMID 26186194, 28514442, 33961781]; CLEC2D (IntAct/BioGRID) [PMID 28514442, 33961781]; CLMN (BioGRID) [PMID 33957083].
DNAJC1 interacts with CLPTM1 (BioGRID) [PMID 33957083]; CMAS (BioGRID) [PMID 33957083]; CMTM7 (IntAct/BioGRID) [PMID 32296183]; CORO1A (IntAct/BioGRID) [PMID 28514442]; CPD (BioGRID) [PMID 33957083]; CYP2C9 (BioGRID) [PMID 34079125]; CYP4F2 (IntAct/BioGRID) [PMID 32296183]; DCAF8 (BioGRID) [PMID 33957083]; DDRGK1 (BioGRID) [PMID 33957083]; DDX21 (BioGRID) [PMID 33957083]; DDX54 (BioGRID) [PMID 33957083]; DDX60 (BioGRID) [PMID 33961781]; DERL1 (BioGRID) [PMID 34079125]; DHFR2 (BioGRID) [PMID 34079125]; DHRS7 (BioGRID) [PMID 33957083]; DNAJC25 (BioGRID) [PMID 33957083]; DNAJC3 (BioGRID) [PMID 33957083]; DRG1 (BioGRID) [PMID 33957083]; DRG2 (BioGRID) [PMID 33957083]; DSG2 (BioGRID) [PMID 33957083]; ECD (BioGRID) [PMID 33957083]; EIF2AK3 (BioGRID) [PMID 33957083]; EIF2B4 (BioGRID) [PMID 33957083]; ELOVL5 (BioGRID) [PMID 34079125]; EMC1 (BioGRID) [PMID 33957083].
DNAJC1 interacts with EMC10 (BioGRID) [PMID 33957083]; EMC2 (BioGRID) [PMID 33957083]; EMC3 (BioGRID) [PMID 33957083]; EMC4 (BioGRID) [PMID 33957083]; EMC7 (BioGRID) [PMID 33957083]; EMC8 (BioGRID) [PMID 33957083]; EMD (BioGRID) [PMID 33957083, 34079125]; ENTREP1 (IntAct/BioGRID) [PMID 26186194, 28514442, 33961781]; ERGIC1 (BioGRID) [PMID 34079125]; ESR1 (IntAct/BioGRID) [PMID 31527615]; ESR2 (BioGRID) [PMID 29509190]; ESYT1 (BioGRID) [PMID 33957083]; ESYT2 (BioGRID) [PMID 33957083]; EVA1C (IntAct/BioGRID) [PMID 26186194, 28514442]; FAF2 (BioGRID) [PMID 33957083]; FER (BioGRID) [PMID 35831314]; FGG (BioGRID) [PMID 33961781]; FKBP8 (BioGRID) [PMID 33957083]; FNDC3A (BioGRID) [PMID 33957083]; GANAB (BioGRID) [PMID 33957083]; GJD3 (BioGRID) [PMID 34079125]; GK3 (IntAct) [PMID 30021884]; GOLGA3 (BioGRID) [PMID 33957083]; GPAT3 (BioGRID) [PMID 33957083]; GPC3 (BioGRID) [PMID 33961781].
DNAJC1 interacts with GPR89A (BioGRID) [PMID 33957083]; GPR89B (BioGRID) [PMID 33957083]; GRAMD1A (BioGRID) [PMID 33957083]; GRAMD1B (BioGRID) [PMID 33957083]; GYPA (BioGRID) [PMID 33961781]; H4C1 (BioGRID) [PMID 30804502]; H4C11 (BioGRID) [PMID 30804502]; H4C12 (BioGRID) [PMID 30804502]; H4C13 (BioGRID) [PMID 30804502]; H4C14 (BioGRID) [PMID 30804502]; H4C15 (BioGRID) [PMID 30804502]; H4C16 (BioGRID) [PMID 30804502]; H4C2 (BioGRID) [PMID 30804502]; H4C3 (BioGRID) [PMID 30804502]; H4C4 (BioGRID) [PMID 30804502]; H4C5 (BioGRID) [PMID 30804502]; H4C6 (BioGRID) [PMID 30804502]; H4C8 (BioGRID) [PMID 30804502]; H4C9 (BioGRID) [PMID 30804502]; HADHA (BioGRID) [PMID 33957083]; HADHB (BioGRID) [PMID 33957083]; HEATR3 (BioGRID) [PMID 33961781]; HLA-C (IntAct/BioGRID) [PMID 26186194, 28514442]; HM13 (BioGRID) [PMID 33957083]; HMOX2 (BioGRID) [PMID 33957083].
DNAJC1 interacts with HNRNPM (BioGRID) [PMID 33957083]; HRAS (IntAct) [PMID 30194290]; HSD17B11 (BioGRID) [PMID 34079125]; HSD3B7 (BioGRID) [PMID 34079125]; HSPA5 (BioGRID/HPRD) [PMID 10777498, 26085089, 33957083]; HSPA8 (BioGRID) [PMID 26344197]; HSPA9 (BioGRID) [PMID 26344197]; IFT20 (BioGRID) [PMID 33961781]; IGF2R (BioGRID) [PMID 33957083]; IL31 (BioGRID) [PMID 33961781]; ILF3 (BioGRID) [PMID 33957083]; INF2 (BioGRID) [PMID 33957083]; INSC (BioGRID) [PMID 33961781]; IPO7 (BioGRID) [PMID 33957083]; ITGB1 (BioGRID) [PMID 33957083]; ITIH4 (HPRD) [PMID 16271702]; ITPR1 (BioGRID) [PMID 33957083]; ITPR2 (BioGRID) [PMID 33957083]; ITPR3 (BioGRID) [PMID 33957083]; ITPRID2 (BioGRID) [PMID 33957083]; JPH1 (BioGRID) [PMID 33957083]; KIDINS220 (BioGRID) [PMID 33957083]; KIF16B (BioGRID) [PMID 33957083]; KRAS (IntAct/BioGRID) [PMID 30194290]; KTN1 (BioGRID) [PMID 33957083].
DNAJC1 interacts with LAMP2 (IntAct/BioGRID) [PMID 32814053, 34079125]; LBR (BioGRID) [PMID 33957083]; LDLRAD1 (BioGRID) [PMID 33961781]; LEMD3 (BioGRID) [PMID 33957083]; LGALS3BP (BioGRID) [PMID 33957083]; LMAN1 (BioGRID) [PMID 33957083]; LMNA (BioGRID) [PMID 22412018, 33957083]; LMNB1 (BioGRID) [PMID 33957083, 34079125]; LMNB2 (BioGRID) [PMID 33957083]; LNPEP (BioGRID) [PMID 33957083]; LNPK (BioGRID) [PMID 33957083, 34079125]; LRIG2 (BioGRID) [PMID 33957083]; LRRC59 (BioGRID) [PMID 33957083, 34079125]; LSG1 (BioGRID) [PMID 33957083]; LTV1 (BioGRID) [PMID 33957083]; MACO1 (BioGRID) [PMID 33957083]; MAGT1 (BioGRID) [PMID 33957083]; MAP2K1 (BioGRID) [PMID 33957083]; MARCKS (BioGRID) [PMID 34079125]; MED29 (BioGRID) [PMID 33961781]; MIA3 (BioGRID) [PMID 33957083]; MINDY2 (IntAct/BioGRID) [PMID 26186194, 28514442, 33961781]; MLH1 (BioGRID) [PMID 30021884]; MMGT1 (BioGRID) [PMID 33957083]; MOSPD2 (BioGRID) [PMID 33957083].
DNAJC1 interacts with MRPS27 (BioGRID) [PMID 26186194]; MSX2 (BioGRID) [PMID 35356984]; MT1H (IntAct) [PMID 14668352]; MTDH (BioGRID) [PMID 33957083]; MXRA7 (BioGRID) [PMID 33957083]; MYBBP1A (BioGRID) [PMID 33957083]; NBAS (BioGRID) [PMID 33957083]; NCL (BioGRID) [PMID 33957083]; NDC1 (BioGRID) [PMID 33957083]; NOP2 (BioGRID) [PMID 33957083]; NOTCH2 (BioGRID) [PMID 33957083]; NRAS (IntAct/BioGRID) [PMID 30194290]; NUP107 (BioGRID) [PMID 33957083]; NUP133 (BioGRID) [PMID 33957083]; NUP155 (BioGRID) [PMID 33957083]; OSBPL8 (BioGRID) [PMID 33957083]; OTULINL (BioGRID) [PMID 31056421]; P2RY6 (IntAct/BioGRID) [PMID 30833792]; P4HB (BioGRID) [PMID 33957083]; PANX1 (BioGRID) [PMID 34079125]; PBXIP1 (BioGRID) [PMID 33957083]; PCDHA8 (BioGRID) [PMID 33961781]; PDCL (BioGRID) [PMID 33957083]; PDE3B (BioGRID) [PMID 33957083]; PDZD8 (BioGRID) [PMID 33957083].
DNAJC1 interacts with PGRMC1 (BioGRID) [PMID 33957083]; PGRMC2 (BioGRID) [PMID 33957083]; PJA2 (BioGRID) [PMID 33957083]; PKMYT1 (BioGRID) [PMID 33957083]; PLD3 (BioGRID) [PMID 33957083]; PLP2 (IntAct/BioGRID) [PMID 32296183]; PLXNB2 (BioGRID) [PMID 33957083]; PNPLA6 (BioGRID) [PMID 33957083]; POLE3 (BioGRID) [PMID 33961781]; PPM1G (BioGRID) [PMID 33957083]; PPP1R15B (BioGRID) [PMID 33957083]; PPP6R1 (BioGRID) [PMID 33957083]; PREB (BioGRID) [PMID 33957083]; PTDSS1 (BioGRID) [PMID 33957083]; PTPN1 (BioGRID) [PMID 32877691, 33957083]; PTPN2 (BioGRID) [PMID 33957083]; PXMP2 (BioGRID) [PMID 34079125]; RAB3B (BioGRID) [PMID 34079125]; RAB3GAP1 (BioGRID) [PMID 33957083]; RAB3GAP2 (BioGRID) [PMID 33957083]; RAB5C (BioGRID) [PMID 34079125]; RAB7A (BioGRID) [PMID 34432599]; RABL3 (BioGRID) [PMID 33957083]; RAC2 (BioGRID) [PMID 31871319]; RCN2 (BioGRID) [PMID 33957083].
DNAJC1 interacts with REEP4 (BioGRID) [PMID 33957083]; REEP5 (BioGRID) [PMID 34079125]; RETREG1 (BioGRID) [PMID 33957083]; RHBDD1 (BioGRID) [PMID 31177093]; RHOA (BioGRID) [PMID 31871319]; RHOC (BioGRID) [PMID 31871319]; RINT1 (BioGRID) [PMID 33957083]; RMND1 (IntAct/BioGRID) [PMID 28514442, 33961781]; RNF4 (BioGRID) [PMID 29180619]; RPL10A (BioGRID) [PMID 33957083]; RPL12 (BioGRID) [PMID 33957083]; RPL13 (BioGRID) [PMID 33957083]; RPL13A (BioGRID) [PMID 33957083]; RPL15 (BioGRID) [PMID 33957083]; RPL18 (BioGRID) [PMID 33957083]; RPL21 (BioGRID) [PMID 33957083]; RPL27 (BioGRID) [PMID 33957083]; RPL28 (BioGRID) [PMID 33957083]; RPL3 (BioGRID) [PMID 33957083]; RPL30 (BioGRID) [PMID 33957083]; RPL36 (BioGRID) [PMID 33957083]; RPL37A (BioGRID) [PMID 33957083]; RPL4 (BioGRID) [PMID 33957083]; RPL5 (BioGRID) [PMID 33957083]; RPL6 (BioGRID) [PMID 33957083].
DNAJC1 interacts with RPL7 (BioGRID) [PMID 33957083]; RPL7A (BioGRID) [PMID 33957083]; RPL8 (BioGRID) [PMID 33957083]; RPL9 (BioGRID) [PMID 33957083]; RPL9P7 (BioGRID) [PMID 33957083]; RPL9P8 (BioGRID) [PMID 33957083]; RPLP0 (BioGRID) [PMID 33957083]; RPLP2 (BioGRID) [PMID 33957083]; RPN1 (BioGRID) [PMID 34079125]; RPN2 (BioGRID) [PMID 34079125]; RRBP1 (BioGRID) [PMID 33957083]; RRP1B (BioGRID) [PMID 33957083]; RTN3 (BioGRID) [PMID 33957083]; RTN4 (BioGRID) [PMID 33957083]; RWDD1 (BioGRID) [PMID 33957083]; SAAL1 (BioGRID) [PMID 33961781]; SCFD1 (BioGRID) [PMID 33957083]; SCFD2 (BioGRID) [PMID 33957083]; SCGB2A2 (IntAct/BioGRID) [PMID 28514442]; SCN4A (BioGRID) [PMID 33961781]; SEC22B (BioGRID) [PMID 33957083]; SEC61B (BioGRID) [PMID 32788342, 34079125]; SEC62 (BioGRID) [PMID 34079125]; SEC63 (BioGRID) [PMID 33957083]; SENP1 (BioGRID) [PMID 33957083].
DNAJC1 interacts with SENP2 (BioGRID) [PMID 33957083]; SERPINA3 (IntAct/BioGRID/HPRD) [PMID 14668352]; SH3GLB1 (IntAct) [PMID 32814053]; SLC12A2 (BioGRID) [PMID 33957083]; SLC33A1 (BioGRID) [PMID 33957083]; SLC3A2 (BioGRID) [PMID 33957083]; SLC4A2 (BioGRID) [PMID 33957083]; SLC4A7 (BioGRID) [PMID 33957083]; SLMAP (BioGRID) [PMID 33957083]; SMCR8 (BioGRID) [PMID 33957083]; SMPD4 (BioGRID) [PMID 33957083]; SNAP47 (BioGRID) [PMID 33957083]; SND1 (BioGRID) [PMID 33957083]; SNX19 (BioGRID) [PMID 33957083]; SOAT1 (BioGRID) [PMID 33957083]; SPCS3 (BioGRID) [PMID 33957083]; SRP54 (BioGRID) [PMID 33957083]; SRPRA (BioGRID) [PMID 33957083]; SRPRB (BioGRID) [PMID 33957083]; SRRM2 (BioGRID) [PMID 33957083]; SSR1 (BioGRID) [PMID 34079125]; ST7 (BioGRID) [PMID 29395067, 33957083]; STBD1 (BioGRID) [PMID 33957083]; STIM1 (BioGRID) [PMID 33957083, 34079125]; STIM2 (BioGRID) [PMID 33957083].
DNAJC1 interacts with STOM (BioGRID) [PMID 33957083]; STT3B (BioGRID) [PMID 33957083]; STX18 (BioGRID) [PMID 33957083]; STX4 (BioGRID) [PMID 34079125]; STX5 (BioGRID) [PMID 33957083]; SUCO (BioGRID) [PMID 33957083]; SUN1 (BioGRID) [PMID 33957083]; SUN2 (BioGRID) [PMID 33957083]; SURF4 (BioGRID) [PMID 33957083]; SYNE1 (BioGRID) [PMID 33957083]; SYNE2 (BioGRID) [PMID 33957083]; SYNE3 (BioGRID) [PMID 33957083]; SYNM (BioGRID) [PMID 33957083]; TACC1 (BioGRID) [PMID 33957083]; TAPT1 (BioGRID) [PMID 33957083]; TBC1D8 (BioGRID) [PMID 33957083]; TBL2 (BioGRID) [PMID 33957083]; TCTN2 (IntAct/BioGRID) [PMID 26638075]; TCTN3 (IntAct/BioGRID) [PMID 26638075]; TEX2 (BioGRID) [PMID 33957083]; TEX264 (BioGRID) [PMID 33957083]; TGOLN2 (BioGRID) [PMID 35696571]; THEM6 (BioGRID) [PMID 33957083]; TMCC1 (BioGRID) [PMID 33957083]; TMCC3 (BioGRID) [PMID 33957083].
DNAJC1 interacts with TMEM131 (BioGRID) [PMID 33957083]; TMEM131L (BioGRID) [PMID 33957083]; TMEM199 (BioGRID) [PMID 33957083]; TMEM201 (IntAct/BioGRID) [PMID 32296183]; TMEM209 (BioGRID) [PMID 33957083]; TMEM214 (BioGRID) [PMID 33957083]; TMEM216 (IntAct/BioGRID) [PMID 26638075]; TMPO (BioGRID) [PMID 34079125]; TMPRSS11B (BioGRID) [PMID 34709727]; TMPRSS4 (BioGRID) [PMID 34709727]; TMT1A (BioGRID) [PMID 34079125]; TMX1 (BioGRID) [PMID 33957083]; TMX4 (BioGRID) [PMID 33957083]; TNFRSF10C (IntAct/BioGRID) [PMID 32296183]; TOR1AIP1 (BioGRID) [PMID 33957083]; TOR1AIP2 (BioGRID) [PMID 33957083]; TRIM13 (BioGRID) [PMID 33957083]; TRIM67 (BioGRID) [PMID 36215168]; TRPM7 (BioGRID) [PMID 33957083]; TSPAN31 (BioGRID) [PMID 33961781]; TSR1 (BioGRID) [PMID 33957083]; TTC13 (BioGRID) [PMID 33957083]; TTC17 (BioGRID) [PMID 33957083]; TTYH1 (BioGRID) [PMID 33961781]; TYW1 (BioGRID) [PMID 33957083].
DNAJC1 interacts with UBE2J1 (BioGRID) [PMID 33957083]; UBE4A (BioGRID) [PMID 33957083]; UBXN4 (BioGRID) [PMID 33957083]; UFL1 (BioGRID) [PMID 33957083]; UNC93B1 (IntAct/BioGRID) [PMID 30833792]; USE1 (BioGRID) [PMID 33957083]; USP33 (BioGRID) [PMID 33957083]; VANGL1 (BioGRID) [PMID 33957083]; VANGL2 (BioGRID) [PMID 33957083]; VAPA (BioGRID) [PMID 33957083]; VAPB (BioGRID) [PMID 33957083]; VAV1 (IntAct/BioGRID) [PMID 28514442]; VEZT (BioGRID) [PMID 33957083]; VPS13A (BioGRID) [PMID 33957083]; VPS35 (BioGRID) [PMID 33957083]; VRK2 (BioGRID) [PMID 33957083]; WDR41 (BioGRID) [PMID 33957083]; WFS1 (BioGRID) [PMID 33957083]; WWP2 (BioGRID) [PMID 33957083]; XPR1 (BioGRID) [PMID 33957083]; YKT6 (BioGRID) [PMID 33957083]; ZC3H15 (BioGRID) [PMID 33957083]; ZC3HAV1 (BioGRID) [PMID 33957083]; ZNF622 (BioGRID) [PMID 33957083].